Organism: Homo sapiens
Source: Enrichr library DepMap WG CRISPR Screens Broad CellLines 2019
Set type: genes whose CRISPR knockout reduces the fitness of a cancer cell line
Resource: https://depmap.org/

Genes (310):
ACD, ACLY, ADAT3, ADNP, ADSS2, AGO1, ALG6, ALG8, AMD1, ANKRD11, ANKRD52, AP3B1, ARHGEF7, ARMC6, ARPC1A, ASF1B, ATG2A, ATIC, ATOX1, ATP5PO, ATP6V0E1, B3GAT3, BHLHA15, BICDL2, BRAT1,
BTAF1, C16orf95, C19orf25, C8orf33, CARM1, CBFB, CBLN1, CCDC137, CDCA3, CDH24, CENPF, CEP55, CFAP77, CGB5, CHAMP1, CHLSN, CHTOP, CIT, CLCC1, CLDN19, CLPS, CNPY2, COP1, COQ7, CPAMD8,
CREB3, CYP4F2, DCAF15, DCAF6, DDN, DDX19B, DDX39B, DET1, DLST, DNAAF5, DNAJA1, DNAJB6, DNAJC13, DNM1, DOLPP1, DPH1, DPH2, DPM1, DPP7, DUXA, DVL1, E2F1, EAPP, EED, EFR3A,
EIF3J, ENSA, EP300, EPC2, ESPN, ESRRA, FAM110D, FAM219A, FASN, FDX1, FH, FLII, FOXM1, FPGS, FUT2, FZD5, GART, GFPT1, GGN, GGNBP2, GNPNAT1, GOLGA6D, GPAT2, GPATCH1, GPHRA,
GPI, GPR61, H1-4, H2AC17, H2BC3, H4C12, HERC2, HNF1A, HNRNPA0, HNRNPCL1, HNRNPUL2, HOXA13, HROB, HSBP1, ID1, INO80E, INS, IPPK, IQCC, IRF2BP2, IRS2, KCNK13, KIF20A, KIF2C, KLF5,
KMT2D, KMT5A, KNTC1, KPNA2, KPNA6, KPNA7, KRAS, KRT17, KRT33A, KRT6A, KRTAP21-1, KRTAP5-9, LCMT1, LIMS1, LIN54, LINC02875, LRRC3C, LSM10, MAIP1, MAP2K7, MAPKAP1, MAST3, MCRS1, MED24, METTL25,
MEX3A, MGAT1, MLX, MPI, MRPS30, MTHFD1, MYBPC1, MYRF, NAMPT, NAPRT, NDUFA10, NDUFA5, NDUFB2, NDUFB3, NDUFB7, NDUFB9, NDUFS3, NDUFS8, NECAP2, NISCH, NMNAT1, NPIPA5, NSUN4, NUP50, OBP2A,
ODR4, OGDH, OGFR, OPA1, OR2A1, OST4, OVOL2, PACS1, PAICS, PARN, PDCL, PDE4C, PDS5A, PFAS, PFDN4, PGAM5, PGM3, PIGO, PIGX, PIK3CA, POC1A, PPCDC, PPME1, PPP2R5B, PRAMEF17,
PRAMEF5, PROCA1, PRPF39, PRR30, PSD4, PTAR1, PTCH2, PTDSS1, PTP4A2, RAB10, RBM33, RBX1, RFK, RFWD3, RHPN1, RNASEH2A, RNF41, RPIA, RPL22L1, RPL26L1, RPP25L, RRAGA, RRAGC, SAA1, SACK1D,
SAMD4B, SCO1, SCRT1, SCYL1, SDHAF1, SLC19A3, SLC1A5, SLC20A1, SLC25A1, SLC2A1, SLC35B2, SLC35D1, SLC39A10, SLC3A2, SLC4A7, SLX9, SMARCA4, SMURF1, SNAP29, SNRPA, SNRPB2, SP2, SP3, SPRR2G, SPTSSA,
SREK1, SSB, SSR2, ST13, STK35, STN1, STT3A, SYT15, TAF13, TAF1A, TAF6L, TEAD3, TESK1, TFAP4, TIGD1, TIMMDC1, TIPRL, TLCD3B, TM2D3, TMEM198, TMEM201, TMEM208, TMEM240, TMEM242, TMEM64,
TMEM82, TOX4, TPM2, TRAF7, TRIM49C, TRNP1, TRPM2, TSC22D2, TUBB4B, TULP1, TVP23C, TYMS, UAP1, UBE2C, UBE2K, UBE4B, UBIAD1, UGP2, UMPS, UPF3A, UQCC1, USP17L5, UXS1, VPS4A, VPS4B,
VTA1, WDR48, WDR88, YJEFN3, YWHAZ, ZBTB7A, ZNF469, ZNF511, ZNF696, ZNF705A

Gene list: AsPC-1
